Set: GOBP_T_CELL_MEDIATED_CYTOTOXICITY
Species: Homo sapiens
Database: MSigDB 2026.2.Hs, GO biological process
Description: T cell mediated cytotoxicity
Exact source: GO:0001913

Members (52):
- CD1D (CD1d molecule)
- CD1B (CD1b molecule)
- FCGR2B (Fc gamma receptor IIb)
- RAET1L (retinoic acid early transcript 1L)
- STXBP2 (syntaxin binding protein 2)
- CD1A (CD1a molecule)
- IL12B (interleukin 12B)
- AZGP1 (alpha-2-glycoprotein 1, zinc-binding)
- ULBP2 (UL16 binding protein 2)
- HLA-DRA (major histocompatibility complex, class II, DR alpha)
- VAMP8 (vesicle associated membrane protein 8)
- NECTIN2 (nectin cell adhesion molecule 2)
- HLA-C (major histocompatibility complex, class I, C)
- RAET1E (retinoic acid early transcript 1E)
- SNAP23 (synaptosome associated protein 23)
- PVR (PVR cell adhesion molecule)
- NCKAP1L (NCK associated protein 1 like)
- HLA-E (major histocompatibility complex, class I, E)
- FADD (Fas associated via death domain)
- IL12RB1 (interleukin 12 receptor subunit beta 1)
- KLRC1 (killer cell lectin like receptor C1)
- IL23R (interleukin 23 receptor)
- EMP2 (epithelial membrane protein 2)
- HLA-B (major histocompatibility complex, class I, B)
- CEACAM1 (CEA cell adhesion molecule 1)
- HLA-H (major histocompatibility complex, class I, H (pseudogene))
- PTPRC (protein tyrosine phosphatase receptor type C)
- HLA-A (major histocompatibility complex, class I, A)
- IL23A (interleukin 23 subunit alpha)
- PRF1 (perforin 1)
- HLA-F (major histocompatibility complex, class I, F)
- HLA-DRB1 (major histocompatibility complex, class II, DR beta 1)
- SLC22A13 (solute carrier family 22 member 13)
- MR1 (major histocompatibility complex, class I-related)
- STX7 (syntaxin 7)
- LILRB1 (leukocyte immunoglobulin like receptor B1)
- XCL1 (X-C motif chemokine ligand 1)
- STX11 (syntaxin 11)
- RIPK3 (receptor interacting serine/threonine kinase 3)
- CYRIB (CYFIP related Rac1 interactor B)
- CTSH (cathepsin H)
- CD1C (CD1c molecule)
- AGER (advanced glycosylation end-product specific receptor)
- CD1E (CD1e molecule)
- ULBP1 (UL16 binding protein 1)
- RAET1G (retinoic acid early transcript 1G)
- HLA-G (major histocompatibility complex, class I, G)
- CTSC (cathepsin C)
- ULBP3 (UL16 binding protein 3)
- KLRD1 (killer cell lectin like receptor D1)
- IL12A (interleukin 12A)
- MICA (MHC class I polypeptide-related sequence A)
